Organism: Homo sapiens
Source: Gene Ontology annotations
Aspect: biological process
Evidence codes: IEA electronic annotation; IMP mutant phenotype

Genes annotated directly (3):
- ANO6 (anoctamin 6): involved in, IMP PMID:25651887; IEA
- KCNC1 (potassium voltage-gated channel subfamily C member 1): involved in, IEA
- P2RX7 (purinergic receptor P2X 7): involved in, IMP (has input ANO6) PMID:25651887

Further genes annotated to more specific terms (115):
- P2RX4 (purinergic receptor P2X 4)
- STIM2 (stromal interaction molecule 2)
- P2RX2 (purinergic receptor P2X 2)
- ATP1B3 (ATPase Na+/K+ transporting subunit beta 3)
- LRRC38 (leucine rich repeat containing 38)
- SCN1B (sodium voltage-gated channel beta subunit 1)
- CXCL9 (C-X-C motif chemokine ligand 9)
- GRIN1 (glutamate ionotropic receptor NMDA type subunit 1)
- GPER1 (G protein-coupled estrogen receptor 1)
- LRRC26 (leucine rich repeat containing 26)
- KCNN4 (potassium calcium-activated channel subfamily N member 4)
- NOS1AP (nitric oxide synthase 1 adaptor protein)
- CD19 (CD19 molecule)
- ATP2A1 (ATPase sarcoplasmic/endoplasmic reticulum Ca2+ transporting 1)
- CRACR2A (calcium release activated channel regulator 2A)
- TESC (tescalcin)
- CACNB2 (calcium voltage-gated channel auxiliary subunit beta 2)
- LCN2 (lipocalin 2)
- NOS1 (nitric oxide synthase 1)
- CHP1 (calcineurin like EF-hand protein 1)
- KCNIP2 (potassium voltage-gated channel interacting protein 2)
- STK39 (serine/threonine kinase 39)
- ASPH (aspartate beta-hydroxylase)
- P2RX3 (purinergic receptor P2X 3)
- NTSR1 (neurotensin receptor 1)
- CACNB3 (calcium voltage-gated channel auxiliary subunit beta 3)
- PPP3CC (protein phosphatase 3 catalytic subunit gamma)
- FXYD6 (FXYD domain containing ion transport regulator 6)
- AKAP6 (A-kinase anchoring protein 6)
- FXYD7 (FXYD domain containing ion transport regulator 7)
- AKAP5 (A-kinase anchoring protein 5)
- NIPSNAP2 (nipsnap homolog 2)
- FGF13 (fibroblast growth factor 13)
- TCAF1 (TRPM8 channel associated factor 1)
- CXCR3 (C-X-C motif chemokine receptor 3)
- MIR1-1 (microRNA 1-1)
- CASQ1 (calsequestrin 1)
- IFNG (interferon gamma)
- PLA2G1B (phospholipase A2 group IB)
- GSTO1 (glutathione S-transferase omega 1)
- FHL1 (four and a half LIM domains 1)
- F2RL3 (F2R like thrombin or trypsin receptor 3)
- MS4A1 (membrane spanning 4-domains A1)
- EDNRA (endothelin receptor type A)
- F2R (coagulation factor II thrombin receptor)
- ATPSCKMT (ATP synthase c subunit lysine N-methyltransferase)
- MIR21 (microRNA 21)
- CD4 (CD4 molecule)
- PPP3CB (protein phosphatase 3 catalytic subunit beta)
- FXYD6P3 (FXYD domain containing ion transport regulator 6 pseudogene 3)
- DRD1 (dopamine receptor D1)
- SRI (sorcin)
- KCNE1 (potassium voltage-gated channel subfamily E regulatory subunit 1)
- AKAP7 (A-kinase anchoring protein 7)
- KCNE5 (potassium voltage-gated channel subfamily E regulatory subunit 5)
- CTSS (cathepsin S)
- AMIGO1 (adhesion molecule with Ig like domain 1)
- STAC3 (SH3 and cysteine rich domain 3)
- G6PD (glucose-6-phosphate dehydrogenase)
- LRRC55 (leucine rich repeat containing 55)
- ATP1B2 (ATPase Na+/K+ transporting subunit beta 2)
- PPP3CA (protein phosphatase 3 catalytic subunit alpha)
- CEMIP (cell migration inducing hyaluronidase 1)
- SNCA (synuclein alpha)
- LRRC52 (leucine rich repeat containing 52)
- CX3CL1 (C-X3-C motif chemokine ligand 1)
- CXCL10 (C-X-C motif chemokine ligand 10)
- P2RX1 (purinergic receptor P2X 1)
- FXYD2 (FXYD domain containing ion transport regulator 2)
- P2RX5 (purinergic receptor P2X 5)
- EDN1 (endothelin 1)
- TRPC6 (transient receptor potential cation channel subfamily C member 6)
- ACTN4 (actinin alpha 4)
- CAV1 (caveolin 1)
- PLCG1 (phospholipase C gamma 1)
- FLNA (filamin A)
- GRM6 (glutamate metabotropic receptor 6)
- FXYD3 (FXYD domain containing ion transport regulator 3)
- F2 (coagulation factor II, thrombin)
- STAC2 (SH3 and cysteine rich domain 2)
- PDPK1 (3-phosphoinositide dependent protein kinase 1)
- WNK3 (WNK lysine deficient protein kinase 3)
- THY1 (Thy-1 cell surface antigen)
- KCNC2 (potassium voltage-gated channel subfamily C member 2)
- ATP1B1 (ATPase Na+/K+ transporting subunit beta 1)
- TRPC1 (transient receptor potential cation channel subfamily C member 1)
- ANK2 (ankyrin 2)
- IL13 (interleukin 13)
- APLNR (apelin receptor)
- FXYD5 (FXYD domain containing ion transport regulator 5)
- STIMATE (STIM activating enhancer)
- TOR2A (torsin family 2 member A)
- WNK2 (WNK lysine deficient protein kinase 2)
- STIM1 (stromal interaction molecule 1)
- TRPC3 (transient receptor potential cation channel subfamily C member 3)
- BDKRB1 (bradykinin receptor B1)
- KCNJ2 (potassium inwardly rectifying channel subfamily J member 2)
- CAPN3 (calpain 3)
- PPP3R1 (protein phosphatase 3 regulatory subunit B, alpha)
- LACRT (lacritin)
- OPRK1 (opioid receptor kappa 1)
- NPPA (natriuretic peptide A)
- FXYD4 (FXYD domain containing ion transport regulator 4)
- CXCL11 (C-X-C motif chemokine ligand 11)
- FXYD1 (FXYD domain containing ion transport regulator 1)
- STAC (SH3 and cysteine rich domain)
- MIR210 (microRNA 210)
- KCNQ1 (potassium voltage-gated channel subfamily Q member 1)
- P2RY6 (pyrimidinergic receptor P2Y6)
- PPP3R2 (protein phosphatase 3 regulatory subunit B, beta)
- HEPH (hephaestin)
- XCL1 (X-C motif chemokine ligand 1)
- ADCYAP1R1 (ADCYAP receptor type I)
- NPSR1 (neuropeptide S receptor 1)
- KCNH2 (potassium voltage-gated channel subfamily H member 2)

GO term: positive regulation of monoatomic ion transmembrane transport
Any process that activates or increases the frequency, rate or extent of the directed movement of ions from one side of a membrane to the other.
Identifier: GO:0034767
Synonyms: positive regulation of ion membrane transport; positive regulation of transmembrane ion transport; up regulation of transmembrane ion transport; up-regulation of transmembrane ion transport; upregulation of transmembrane ion transport
Parent terms: is a positive regulation of transmembrane transport; is a regulation of monoatomic ion transmembrane transport; is a positive regulation of monoatomic ion transport
Regulates: positively regulates monoatomic ion transmembrane transport
Child terms with annotated genes: positive regulation of ion transmembrane transporter activity (29); positive regulation of anion transmembrane transport (1); positive regulation of cation transmembrane transport (115)
